# skeletal muscle acetylcholine-gated channel clustering

Organism: Sus scrofa
Source: Gene Ontology annotations
Aspect: biological process
Evidence codes: IEA electronic annotation

The accumulation of acetylcholine-gated cation channels in a narrow, central region of muscle fibers, in apposition to nerve terminals.

Genes annotated directly (3):
- MUSK (muscle associated receptor tyrosine kinase): involved in, IEA
- LRP4 (LDL receptor related protein 4): involved in, IEA
- FNTA (farnesyltransferase, CAAX box, subunit alpha): involved in, IEA

Identifier: GO:0071340
Synonyms: skeletal muscle AChR clustering; skeletal muscle nicotinic acetylcholine receptor clustering
Parent terms: is a receptor clustering; part of postsynaptic membrane organization; part of neuromuscular junction development
